Transcription factor: Erg (ETS transcription factor) (part 7 of 7)
Species: Mus musculus
Database: UniBind robust binding sites
Method: ChIP-seq peaks with a well-placed motif match, within 1000 bases of a transcription start site; from most of the collection's experiments

Genes with a site, most supported first, continued:
ENSMUSG00000092845, Gm38287, Rnf224, Grin1, Phpt1, Glt6d1, Kcnt1, ENSMUSG00000082357, Abo, Fam163b, AA645442, Pierce1, Tsc1, Endog, Phyhd1, Ier5l, Aif1l, Naif1, Gm13412, Sh2d3c, Snora65, Slc2a8, Garnl3, ENSMUSG00000089596, ENSMUSG00000085141,
Or1l4b, Lhx2, Arhgap15, ENSMUSG00000098320, Mmadhc, Gm13483, Tnfaip6, Arl5a, A430018G15Rik, ENSMUSG00000082132, Fmnl2, Kcnj3, ENSMUSG00000084938, 4930555B11Rik, Galnt5, ENSMUSG00000053472, Acvr1c, ENSMUSG00000086129, Wdsub1, Cd302, ENSMUSG00000086578, Tbr1, Dpp4, Csrnp3, Scn1a,
ENSMUSG00000085386, Mir7224, Gm13604, Lrp2, Bbs5, Klhl41, Ubr3, ENSMUSG00000047965, Cybrd1, ENSMUSG00000064263, Gm26408, Rapgef4, ENSMUSG00000092851, ENSMUSG00000086546, Gm13708, Hoxd13, ENSMUSG00000086576, ENSMUSG00000082152, Nfe2l2, E030042O20Rik, Osbpl6, Ttn, Ccdc141, Zfp385b, Pde1a,
Gm13674, ENSMUSG00000080979, ENSMUSG00000081801, Fam171b, Zswim2, Gm52948, Mir130a, ENSMUSG00000097187, Aplnr, Or5ak4, Or8u8, Or4c3, ENSMUSG00000085471, Agbl2, Nr1h3, F2, Mir6999, Creb3l1, ENSMUSG00000083951, Mir7222, Chst1, Ext2, ENSMUSG00000083009, Gm13889, Rag1,
ENSMUSG00000085110, Ldlrad3, Gm13872, Ehf, D430041D05Rik, Depdc7, Pax6, Bdnf, Platr8, Lgr4, Ccdc34, Or4f6, Gm22676, Grem1, Gm13973, ENSMUSG00000086328, ENSMUSG00000103562, Rasgrp1, Gm28183, 4930412B13Rik, Fsip1, Rpusd2, Rhov, ENSMUSG00000081416, Gm25857,
Itpka, Ltk, Pla2g4b, Tgm5, Ppip5k1, Duoxa1, Gm14086, ENSMUSG00000081219, Slc30a4, ENSMUSG00000087017, Cep152, Shc4, Eid1, Hdc, Gpat2, Kcnip3, Mal, Gm14244, Mall, Gm14010, Gm14011, Gm14027, ENSMUSG00000087528, ENSMUSG00000085485, Nop56,
Snord110, ENSMUSG00000077004, Dnaaf9, Siglec1, Prnp, Prn, Prnd, Lrrn4, ENSMUSG00000086478, ENSMUSG00000084393, ENSMUSG00000081243, ENSMUSG00000085640, Gm14071, Ism1, Gm11759, Gm11763, Gm14120, Cst11, Gm14132, Gm14133, Zfp1004, Zfp442, Zfp345, ENSMUSG00000082341, Ninl,
Nanp, Mir1953, Scrt2, Srxn1, ENSMUSG00000084935, Cox4i2, Necab3, E2f1, 2310005A03Rik, Itch, Trp53inp2, Ncoa6, ENSMUSG00000083341, Cep250, Ndrg3, Dsn1, Mtcl2, Rbl1, Src, Platr27, Bpi, Adig, Arhgap40, Top1, ENSMUSG00000081854,
L3mbtl1, ENSMUSG00000096635, Hnf4aos, ENSMUSG00000087129, Kcnk15, Kcns1, Wfdc15a, Wfdc15b, Sdc4, Wfdc11, Cdh22, Gm14437, Gm11461, ENSMUSG00000084816, Sulf2, Gm14267, Ptgis, Snai1, ENSMUSG00000085914, Ripor3, Gm14236, ENSMUSG00000092849, Gm14237, Kcng1, Gm22704,
Mir7004, ENSMUSG00000086348, Cyp24a1, Rbm38, Gm20490, ENSMUSG00000087382, ENSMUSG00000086114, Ankrd60, Phactr3, Tcfl5, Srms, Sox18, Zfhx4, Pkia, ENSMUSG00000104092, Ca1, Sirpd, Cyp7b1, ENSMUSG00000096211, Cp, Cpa3, Gm43674, Gm43672, Gm37136, Tmem212,
Gm38029, Gm38066, Mecom, ENSMUSG00000065361, ENSMUSG00000102505, Lrrc31, Gm38080, Mir7008, Pex5l, ENSMUSG00000098254, ENSMUSG00000105101, Exosc9, Bbs7, Trpc3, Bltp1, Gm43488, Gm12564, Spry1, Gm42922, Gm43414, Gm7815, ENSMUSG00000076385, ENSMUSG00000105360, Slc25a31, Gm38047,
D3Ertd751e, Sclt1, Gm38274, ENSMUSG00000102715, Gm29230, Mgarp, 5031434O11Rik, Gm37261, ENSMUSG00000065070, ENSMUSG00000102808, Gm37202, Gm30292, Gm42899, Dclk1, Gm42608, Nbea, ENSMUSG00000083538, Pfn2, Selenot, Erich6, Siah2, 4930593A02Rik, Arhgef26, ENSMUSG00000103502, ENSMUSG00000103513,
Rarres1, ENSMUSG00000103206, ENSMUSG00000102677, Gm35584, Arl14, Ppm1l, Gm17213, Sptssb, Bche, Platr10, Gm25846, Gm5277, Gm16000, Rbm46, Lrat, ENSMUSG00000103261, Prss48, Gm37855, Kirrel1, Fcrl1, Gm19439, Naxe, Ttc24, Mir7011, Syt11,
ENSMUSG00000078684, Gon4l, Fdps, ENSMUSG00000105204, Thbs3, Efna3, Gm15417, Pmvk, Gm8969, Gm24046, Gm23723, Gm43712, Jtb, Npr1, S100a14, Gm42674, ENSMUSG00000077085, Sprr1a, Crct1, Crnn, Gm18296, S100a11, Gm29950, Celf3, Gm15264,
ENSMUSG00000084058, Mir7013, Hormad1, Ensa, Ca14, Gm43554, Mtmr11, Gm22027, Gm42743, Gm20628, H2bc18, ENSMUSG00000095260, Rbm8a, 6330549D23Rik, Pias3, Gphr, Gja5, Fmo5, Gm5544, Gm42819, Hmgcs2, Gm22341, Tbx15, Gm43121, ENSMUSG00000053957,
Vtcn1, Ptgfrn, Gm42939, Ngf, Dennd2c, Bcas2, Olfml3, Gm10964, Gm43387, ENSMUSG00000084653, Slc16a1, Gm29572, ENSMUSG00000105355, Inka2, Gm43329, ENSMUSG00000104835, ENSMUSG00000074344, Kcna2, Gm43233, Gstm5, 4933431E20Rik, Gstm6, Gm12502, Gm12499, Gnat2,
Atxn7l2, Psrc1, Gm12522, Cfap276, Elapor1, Wdr47, Gpsm2, Gm43097, Slc25a24, Gm19391, Vav3, S1pr1, Gm9889, Vcam1, ENSMUSG00000105729, ENSMUSG00000104607, Palmd, 4930455H04Rik, 1700061I17Rik, Plppr5, Gm5710, Gm43607, F3, Gm43823, Gm42777,
Arhgap29, Gm4610, Gm42836, ENSMUSG00000106562, Synpo2, ENSMUSG00000105784, Gm43011, Gm43010, Gm43006, Gm43005, Gm42514, Ank2, ENSMUSG00000105550, ENSMUSG00000106437, Enpep, ENSMUSG00000092701, Cfi, ENSMUSG00000065788, Gm36520, Gm43350, Cyp2u1, ENSMUSG00000097761, ENSMUSG00000106069, Gm30484, ENSMUSG00000106130,
ENSMUSG00000104530, Gm43036, Gm18546, Slc9b1, Gm18330, Gm5281, Gm9408, Emcn, Ddit4l, ENSMUSG00000105427, H2az1, ENSMUSG00000105676, Adh1, Tspan5, Gm2505, Lmo4, Clca3b, ENSMUSG00000106361, Clca1, Clca2, Col24a1, Syde2, Lpar3, ENSMUSG00000048652, Gm43575,
Gm10287, ENSMUSG00000105797, Gm43858, Rpl29-ps1, Gm40182, St6galnac3, ENSMUSG00000058508, Gm24395, Rabggtb, ENSMUSG00000065463, Gm24494, Erich3, Ptger3, Gm43487, Chchd7, Sdr16c5, Fsbp, Gem, Gm11837, Tmem64, Ggh, Nkain3, Usp45, ENSMUSG00000107859, Bach2,
Rragd, Platr9, Ifnk, Spink4, Gm25637, Kif24, Nudt2, Cntfr, Arid3c, Galt, Unc13b, Cd72, Ccdc107, Rmrp, Ca9, ENSMUSG00000085351, Spaar, Reck, ENSMUSG00000088532, Fbxo10, ENSMUSG00000083685, Anks6, Gm12423, Mir1958, Gm12438,
Pgap4, ENSMUSG00000083153, Abca1, Lexis1, Fktn, ENSMUSG00000087614, Svep1, ENSMUSG00000086470, Gm12529, Gm12543, ENSMUSG00000073843, ENSMUSG00000081755, Zfp37, Gm11209, Tnc, Gm11216, Gm11751, Gm11221, ENSMUSG00000110373, ENSMUSG00000087540, Gm5860, Gm11264, Nfib, ENSMUSG00000084851, Gm11268,
ENSMUSG00000096801, Gm27046, ENSMUSG00000080793, Cntln, Gm13286, ENSMUSG00000086074, Ifne, Gm12607, ENSMUSG00000087659, Gm12608, ENSMUSG00000098669, Dmrta1, ENSMUSG00000085931, Gm12655, Tek, ENSMUSG00000048747, Gm12705, Dock7, ENSMUSG00000070891, Foxd3, ENSMUSG00000092763, Gm12702, Cachd1, Raver2, Gm25124,
Ak4, Fyb2, Plpp3, Gm37253, Dhcr24, Cimap2, Fam151a, Cdcp2, ENSMUSG00000092723, 4933424M12Rik, Lrp8, Lrp8os3, Zyg11a, Gm17354, Rab3b, 8030443G20Rik, Osbpl9, Rnf11, Slc5a9, Foxe3, Cyp4x1, Cyp4x1os, Zswim5, Ptch2, ENSMUSG00000095676,
ENSMUSG00000096280, Slc6a9, Artn, Gm12863, Gm12866, Ermap, AU022252, Hivep3, Edn2, Foxo6, Ctps1, Cited4, Rims3, Gm23540, ENSMUSG00000083109, 9530002B09Rik, ENSMUSG00000080929, Mfsd2a, ENSMUSG00000086443, Mycl, ENSMUSG00000089588, 1700021L23Rik, Map7d1, Psmb2, Tfap2e,
Zmym4, Dlgap3, Tlr12, Gm12958, Zfp362, Nhsl3, Zbtb8a, Gm12979, Hcrtr1, Serinc2, Nkain1, Sdc3, Matn1, Mecr, Tmem200b, Gm50475, Rab42, Snora16a, Snhg12, ENSMUSG00000105911, Snora44, ENSMUSG00000064949, Ppp1r8, ENSMUSG00000089298, Trnp1,
Gm13061, Fam110d, Slc30a2, Extl1, Stmn1, ENSMUSG00000092812, Man1c1, Ldlrap1, Rhd, ENSMUSG00000086884, ENSMUSG00000081136, Grhl3, Gm13006, Gm13009, Tcea3, Lactbl1, C1qb, 1700037C06Rik, Gm13001, Ldlrad2, Gm25280, Pla2g2e, ENSMUSG00000087646, ENSMUSG00000086960, Padi4,
Padi1, Padi2, Arhgef19, Srarp, Ddi2, Fhad1os1, Gm13053, Gm13052, Gm42346, Zfp268, ENSMUSG00000082334, Zfp981, ENSMUSG00000082248, Zfp982, Zfp985, ENSMUSG00000081179, Plod1, 2510039O18Rik, Nppb, Mad2l2, Fbxo44, Fbxo2, Disp3, Gm13206, ENSMUSG00000081086,
Pex14, Kif1b, ENSMUSG00000086949, Gpr157, ENSMUSG00000082140, ENSMUSG00000085097, Gm13090, Gm37141, Hes2, Nphp4, Gm13174, BC039966, Smim1, Megf6, ENSMUSG00000097871, Hes5, Pank4, 5830444B04Rik, Tmem52, Mxra8, Mxra8os, Agrn, Samd11, ENSMUSG00000111895, ENSMUSG00000106658,
Cdk6, Pex1, Rbm48, Akap9, Cyp51, Gm43728, Steap1, Zfp804b, Gm43478, ENSMUSG00000086528, Abcb1a, ENSMUSG00000114430, Tmem243, ENSMUSG00000089244, Sema3e, Gm43519, ENSMUSG00000085352, Sema3c, Gnai1, Magi2, 4921504A21Rik, Gsap, Gm16110, Pus7, Atg9b,
Gbx1, Smarcd3, Gm43776, ENSMUSG00000105375, En2, Gm43610, Cnpy1, 9530036O11Rik, Mnx1, Mir1960, Kcnk3, Mapre3, ENSMUSG00000106229, Cad, Gm9924, Trim54, Gm43659, Slc4a1ap, Supt7l, Gm2420, Gm42965, Zfyve28, Cfap99, Gm22847, ENSMUSG00000085166,
Afap1, H2af-ps1, Gm42507, Jakmip1, LOC139432821, Otop1, Gm22779, Clnk, Gm43021, Cc2d2a, Fgfbp1, Prom1, ENSMUSG00000072962, Gm42983, Gm36017, Ldb2, Fam184b, 9630001P10Rik, Slit2, Gm43426, ENSMUSG00000105771, Pi4k2b, 5033403H07Rik, Gm40304, Gm43266,
Pgcka1, Gm31363, Gm42565, Gm42564, ENSMUSG00000097668, ENSMUSG00000106205, Tlr1, Fam114a1, Mir574, Gm43628, ENSMUSG00000106768, 9130230L23Rik, Gm43323, Gm43281, Gm43698, Gm42735, Guf1, ENSMUSG00000107291, Txk, ENSMUSG00000106958, Cwh43, Dcun1d4, Gm28865, Kdr, Exoc1l,
Arl9, Spink2, Igfbp7, Tmprss11g, Tmprss11f, Gm16579, Gm43055, ENSMUSG00000105315, Sult1b1, Csn3, Rassf6, Cxcl5, Cxcl3, Cxcl15, ENSMUSG00000093082, Gm42530, Mthfd2l, Epgn, Ereg, Gm19610, Odaph, Stbd1, Ccdc158, Gm22915, ENSMUSG00000094471,
ENSMUSG00000106263, Gm43148, Naa11, ENSMUSG00000097516, Gm8041, Cfap299, Gm43767, Vamp9, Gm17092, Tmem150c, Plac8, Coq2, ENSMUSG00000104684, Slc10a6, 1700016H13Rik, Gm43333, Thoc2l, Abcg3, Gm26519, Gm10359, Gm26872, Tgfbr3, Dipk1a, Gm43365, Zfp1007,
A430073D23Rik, Gm15446, Ankle2, ENSMUSG00000104970, Lrcol1, A630023P12Rik, Galnt9, Ttc28, ENSMUSG00000099130, Mn1, ENSMUSG00000106191, Gm43094, ENSMUSG00000104705, Cmklr1, Tmem119, Gm42913, Mmab, Mvk, Fam222a, Ankrd13a, 4930515G01Rik, 2210016L21Rik, Triap1, Gatc, 4930401G09Rik,
Gm13839, Gm13838, Hspb8, Gm42853, Gm43785, Gm43342, ENSMUSG00000084548, Gm10390, ENSMUSG00000106825, Oas2, Oas3, Oas1g, Trafd1, Gm42020, Naa25, Mapkapk5, Adam1a, Gm42878, Aldh2, Gm42879, Rhof, Cfap251, Hcar1, Denr, ENSMUSG00000105875,
Gm37415, Ccdc92, Zfp664, Gm42838, Tmem132b, Tmem132d, Stx2, Septin14, Nupr2, Gm42591, ENSMUSG00000106570, Gm42992, ENSMUSG00000088123, Clip2, Eln, ENSMUSG00000107318, Cldn3, Stx1a, Tbl2, Hspb1, Gm38082, Cldn15, Trip6, Gm43012, Irs3,
Sp110-ps2, Nyap1, Pilra, Cnpy4, Taf6, Gal3st4, Pvrig, ENSMUSG00000092916, A430033K04Rik, Gm38232, Sun1, Mir7038, Gna12, ENSMUSG00000085540, Fscn1, Rbakdn, Zfp853, Gm42502, Fam220a, Smim10l3, ENSMUSG00000075569, Lmtk2, Bhlha15, Bri3, Gm15708,
Nptx2, Ptcd1, Cpsf4, Gm43625, Cdk8, Gm25091, Gm23202, ENSMUSG00000107037, Flt1, Gm43156, Mtus2, Ubl3, ENSMUSG00000106733, Katnal1, 2310047D07Rik, ENSMUSG00000107271, Gm20488, ENSMUSG00000106674, Gm43197, Casd1, Sgce, Peg10, Gm26556, Pdk4, 1700019G24Rik,
Gm20619, Rnps1-ps, Gm44129, Foxp2, Gm44039, Tfec, ENSMUSG00000085264, Cttnbp2, Tspan12, Gm30270, Wnt16, Aass, Gm20756, ENSMUSG00000043340, Gm42547, Gm37978, Mir129-1, ENSMUSG00000107012, Rncr4, ENSMUSG00000086542, Gm14528, Mir29b-1, Gm27019, Gm43154, Gm42895,
Cald1, Nup205, 1700065J11Rik, Tmem213, Atp6v0a4, Fmc1, Klrg2, Gm26008, 8030453O22Rik, Braf, Or9a7, Clec5a, Mgam, Trbv2, Trbv3, Trbv5, Trbv10, Trbv17, Trbv23, Trbv24, Gm37301, Sval2, Sval1, Gm44470, Tcaf2,
Or6b1, Or2a5, Zfp956, Atp6v0e2, 1700026J14Rik, Rarres2, Gm5111, Gm45021, Repin1, Gm44965, Zfp775, Gm10242, Gpnmb, Igf2bp3, Tra2a, Mir148a, ENSMUSG00000108236, Gm29430, Hoxa7, ENSMUSG00000099270, Hibadh, Gm24355, Tril, Cpvl, ENSMUSG00000087670,
Scrn1, Fkbp14, Mturn, Gm28402, Ggct, Inmt, ENSMUSG00000108260, Vmn1r13, Gm25726, Abcg2, Fam13a, Mmrn1, Gm19237, Gm44088, Grid2, Atoh1, Prdm5, ENSMUSG00000085689, Gm31520, ENSMUSG00000047905, Il12rb2, Igkv10-96, Igkv10-95, Igkv10-94, Spmip9,
Gm44321, Gm1070, Rmnd5a, Usp39, Sh2d6, Tcf7l1, Gm26640, Tmsb10, Ctnna2, Reg3g, Mrpl19, Gm15864, ENSMUSG00000109556, Gm32591, Dqx1, 1700003E16Rik, Wdr54, Gm43890, B230319C09Rik, Ankrd53, 1700124L16Rik, Zfp638, Cyp26b1, Gm43954, ENSMUSG00000072950,
Spr-ps1, Pcyox1, Gm28720, Gm43936, Gm44292, Nfu1, Antxr1, Gm44414, Gm44198, Cfap92, Efcc1, Gm44210, Gm44423, Kbtbd12, Mgll, Gm43999, Gm43937, Txnrd3, Chst13, Zxdc, Cfap100, Klf15, Gm44117, Gm44123, Fbln2,
Fgd5, Adamts9, ENSMUSG00000045095, ENSMUSG00000088595, 4930511E03Rik, AY512915, Uba3, ENSMUSG00000108185, Gm32592, Gm20696, Eif4e3, ENSMUSG00000087946, Gm23234, ENSMUSG00000107989, Ppp4r2, Gm44169, Chl1, Gm44439, Gm44441, Sumf1, ENSMUSG00000098674, Mir7661, Lmcd1, Gm44193, Oxtr,
Lhfpl4, Camk1, Rpusd3, Gm43928, Gm43963, Ghrl, Gm44033, Atp2b2, Syn2, ENSMUSG00000097486, Pparg, Mkrn2os, Mir7660, Efcab12, H1f8, Gm44103, Alox5, Gm6227, ENSMUSG00000093105, Ret, Cacna1c, Lrtm2, Ccdc77, Hdhd5, Slc6a12,
ENSMUSG00000108090, 1700063H04Rik, Gm26826, Clec4a3, Vmn2r26, C1rl, Lrrc23, Pianp, Mir8113, 4930417O13Rik, Cd9, ENSMUSG00000101162, Vwf, Kcna5, Kcna6, Fgf23, ENSMUSG00000108280, Tulp3, Gm26770, Gm44371, Tex52, Gm44596, Fkbp4, Gm10069, A2ml1,
Gm44009, Klrb1a, Gm44067, Clec1a, Clec7a, Olr1, Gm44251, Klrd1, Klrk1, Klri2, Ybx3, Gm18688, ENSMUSG00000107565, Gm17088, Gm44448, ENSMUSG00000108196, Hebp1, Gm44274, Gm15476, Gm6728, Gm44069, Art4, Rerg, Mgst1, ENSMUSG00000107679,
ENSMUSG00000108147, Pik3c2g, Gm30524, Slco1a5, St8sia1, ENSMUSG00000107802, ENSMUSG00000087302, Sox5os3, Sox5os4, Kras, Gm15706, Gm44428, Rassf8, ENSMUSG00000085658, Sspn, Gm44086, Med21, Ppfibp1, Pthlh, ENSMUSG00000063171, Gm44022, Tmtc1, ENSMUSG00000085355, Dennd5b, Bicd1,
AU018091, Cacng8, Gm9567, Ndufa3, Gm15931, Ncr1, Tnni3, Gm15873, Rasl2-9, Gm45148, Zfp667, ENSMUSG00000109080, Zfp582, Gm9689, Gm4224, Gm45367, Rnf225, Bicra, Gm45409, Sae1, ENSMUSG00000108610, Psg16, Ceacam23, Ceacam13, Gm44613,
ENSMUSG00000109235, Psg25, Gm44561, Psg19, Nova2, Dmpk, Ppm1n, ENSMUSG00000097266, Klc3, Exoc3l2, Gm45167, Bcam, Gm26600, Gm16184, Vmn1r167, Irgc, ENSMUSG00000108360, Cadm4, Zfp428, Ceacam10, Tmsb10b, Cd79a, Erfl, Rabac1, Mir7048,
Erich4, B3gnt8, Tmem91, Axl, Gm45228, ENSMUSG00000108692, Cyp2b19, Gm44924, Sptbn4, Blvrb, Sertad3, Prx, ENSMUSG00000087371, Hipk4, Gm26891, Fcgbpl1, Eid2, Eid2b, Lrfn1, 1700028B04Rik, Acp7, Fbxo27, Capn12, Spred3, Dpf1,
Gm44632, Gm26920, Zfp260, Aplp1, Zbtb32, Tmem147, Tmem147os, Dmkn, Ffar2, Gm29439, Cd22, Usf2, ENSMUSG00000097750, Lgi4, ENSMUSG00000099536, Scgb1b3, Scgb2b27, ENSMUSG00000108737, Gm35611, Slc7a10, Gm44883, ENSMUSG00000108332, Gm33989, ENSMUSG00000074903, Vstm2b,
Zfp975, Siglecg, Nkg7, Zfp819, Gm44707, Gm45026, ENSMUSG00000088439, Shank1, ENSMUSG00000108322, Emc10, Garin5a, Pold1, 2310016G11Rik, ENSMUSG00000109111, Gm15545, Prmt1, Rcn3, Tead2, Slc6a21, Kcna7, Ntf5, Ftl1, ENSMUSG00000110350, Tulp2, 0610005C13Rik,
Fut1, Gm45437, Mamstr, Sack1e, Kdelr1, Emp3, Gm45674, Myod1, Kcnc1, Gm5331, Gm45737, Mrgprx2, Gm45282, ENSMUSG00000108950, Nav2, Htatip2, Svip, Siglech, Gm44506, ENSMUSG00000093170, Mir344b, Mir344, Gm22494, Otud7a, 4930554H23Rik,
Gm44718, Gm32633, Gm44719, Gm45082, Tars3, Chsy1, Aldh1a3, Gm44610, ENSMUSG00000108846, Adamts17, Lysmd4, 1700112J16Rik, ENSMUSG00000109329, Gm44692, Arrdc4, Gm44946, B130024G19Rik, Gm44532, ENSMUSG00000109021, Gm5335, Gm44738, ENSMUSG00000069196, Hapln3, Gm44639, Gm45168,
Anpep, Gm44951, Idh2, Alpk3, Platr32, Pde8a, ENSMUSG00000109194, Homer2, Gm45088, Hdgfl3, Bnc1, ENSMUSG00000052779, Gm20744, ENSMUSG00000030636, Stard5, Gm16638, Gm45838, Gm45174, Or14c46, Me3, ENSMUSG00000092071, Gm45222, Ccdc83, ENSMUSG00000099001, ENSMUSG00000074024,
Prcp, Gm15416, Ndufc2, Thrsp, Aqp11, Pak1, ENSMUSG00000097749, ENSMUSG00000108764, Thap12, ENSMUSG00000086477, ENSMUSG00000109149, Klhl35, ENSMUSG00000109559, ENSMUSG00000053360, ENSMUSG00000108985, Lipt2, ENSMUSG00000099137, Relt, Mir3102, Atg16l2, ENSMUSG00000110195, Mir139, Art2b, Art5, Or52k2,
Or51d1, Or52s1, Or51k2, Olfm5, Trim30d, Or52h7, Or52n4, Usp17lb, Usp17la, Or52n5, Or52e18, Or56a5, Gm45374, Fhip1b, Cavin3, Gm45667, Trim3, Gvin2, Or5p56, Ric3, Nrip3, ENSMUSG00000060777, Gm21123, ENSMUSG00000109749, Lyve1,
Irag1, ENSMUSG00000110207, Bmal1, ENSMUSG00000109968, Gm18599, Gm15500, Gm45017, A730082K24Rik, Gm45020, ENSMUSG00000030664, 1110004F10Rik, ENSMUSG00000087621, Gm32676, Gm45153, Acsm3, Crym, E130201H02Rik, Pdzd9, ENSMUSG00000108935, Vwa3a, Gm44661, Mettl9, ENSMUSG00000053358, Scnn1g, Gm44740,
Scnn1b, Ndufab1, Chp2, Cacng3, Gm44876, Il21r, Nfatc2ip, Sult1a1, Fimp1, Gm21984, Mvp, ENSMUSG00000064429, Dctpp1, ENSMUSG00000099579, Prss53, Trim72, ENSMUSG00000087530, ENSMUSG00000108381, Tgfb1i1, Gm45121, Gm45719, Gm44647, ENSMUSG00000109225, Hmx3, Gm35147,
ENSMUSG00000108858, Gm16764, ENSMUSG00000110282, ENSMUSG00000110026, Fank1, ENSMUSG00000050066, Gm45339, Ebf3, Nkx6-2, Adam8, Caly, Paox, Or12j3, Gm6376, Ifitm6, Gm45299, ENSMUSG00000091083, Ap2a2, Gm16982, Dusp8, ENSMUSG00000109958, ENSMUSG00000109592, Gm25370, Krtap5-2, Krtap5-3,
Gm19094, Krtap5-1, Krtap5-4, Syt8, Igf2os, Gm6471, Cd81, R74862, ENSMUSG00000099103, Tnfrsf22, Tnfrsf23, Acte1, Fgf15, Ccnd1, Fcer2a, Gm45048, Lrrc8e, ENSMUSG00000109055, ENSMUSG00000109056, 9530052E02Rik, ENSMUSG00000085573, Gm45592, Gm33326, Gm15347, ENSMUSG00000086770,
F7, F10, Lamp1, Tmem255b, Gm7669, Upf3a, ENSMUSG00000084945, Arhgef10, Angpt2, Spag11a, ENSMUSG00000110542, Defb1, Defb50, ENSMUSG00000097042, Gm24735, Kat6a, Ank1, Mir486, Mir3107, Gpat4, ENSMUSG00000103925, Gm26714, Adam3, ENSMUSG00000110110, Fgfr1,
Kcnu1, Adgra2, Gm45266, Got1l1, ENSMUSG00000109674, ENSMUSG00000109953, Dusp26, LOC139432820, Purg, Gm9951, ENSMUSG00000109869, Mir6395, Gm8254, ENSMUSG00000110178, Gm45625, Mfhas1, Gm16793, Gm35520, Lonrf1, ENSMUSG00000109977, ENSMUSG00000081316, Zdhhc2, Gm16192, Fgl1, Asah1,
2810404M03Rik, Fat1, ENSMUSG00000110409, Gm39168, Gm45255, ENSMUSG00000110374, Gm45481, ENSMUSG00000110264, Stox2, Gm45576, Gm31786, Tenm3, ENSMUSG00000100706, 1190028D05Rik, Gm45554, Wdr17, Gm45540, Hand2os1, Hdnr, Sap30, Galntl6, Gm45651, ENSMUSG00000109797, Nek1, 1700001D01Rik,
Palld, Gm18066, ENSMUSG00000109579, Gm7619, Gm25661, Cilp2, Hapln4, Gm25906, Comp, Klhl26, Rex1bd, ENSMUSG00000080058, Gm3336, Rab3a, Mir7240, Il12rb1, Slc5a5, Ccdc194, Mir6769b, ENSMUSG00000084610, Or1ab2, Hsh2d, Gm39197, Crry-ps, Hmox1,
Ednra, 1700092C02Rik, Gm8079, ENSMUSG00000094594, Hhip, Gm9725, Inpp4b, Gm25267, Clgn, Or10k2, Palm3, Podnl1, Ier2, ENSMUSG00000003812, Zfp791, Orc6, ENSMUSG00000098439, Cnep1r1, Nkd1, Gm45638, Gm45643, ENSMUSG00000099812, Gapdh-ps16, Mmp2, Ces1d,
ENSMUSG00000110524, Herpud1, Gm45767, Gm7418, Cngb1, Gm45854, ENSMUSG00000110661, Got2, Cklf, Pdp2, Rrad, Gm33023, Gfod2, Mir7074, Dpep2nb, Has3, ENSMUSG00000083734, Gm45900, ENSMUSG00000110613, Gm38042, Phlpp2, Gm17344, Calb2, Mtss2, Fcsk,
St3gal2, Gm53030, ENSMUSG00000092671, Clec18a, Pdpr, ENSMUSG00000084808, ENSMUSG00000076382, Ldhd, Bcar1, Tmem170, Tmem231, Syce1l, Gm30052, ENSMUSG00000089723, Gm23677, Maf, Gm20694, ENSMUSG00000110494, Mphosph6, ENSMUSG00000074065, Kcng4, Crispld2, 6430548M08Rik, A330074K22Rik, ENSMUSG00000097702,
ENSMUSG00000104484, Irf8, Gm26784, Zcchc14, Gm45833, ENSMUSG00000110631, ENSMUSG00000098109, Zfpm1, Rnf166, Ctu2, Gm26497, ENSMUSG00000097637, Rab4a, ENSMUSG00000090118, Map3k21, Gm31718, Gm32856, Gm10722, Gm11168, Gm10719, Gm10717, Msantd4, Casp1, Casp12, Gm48674,
Mmp1b, Mmp3, Gm19212, Trpc6, ENSMUSG00000111648, Phxr4, Gm17571, Gm47564, ENSMUSG00000111540, 1700012B09Rik, Gm16568, Deup1, Or1m1, Icam5, Mir1900, Gm47079, ENSMUSG00000110915, ENSMUSG00000111812, Spc24, Ccdc159, Plppr2, Zfp810, ENSMUSG00000110759, Anln, Gm17545,
Gm19640, Gm47677, ENSMUSG00000111673, ENSMUSG00000097701, ENSMUSG00000111771, Gm39317, Gm31871, Ets1, Gm27240, ENSMUSG00000089465, 4930581F22Rik, ENSMUSG00000110774, Vsig10l2, ENSMUSG00000094676, Pate4, Pate1, Pate11, Pate9, Ei24, Pknox2, Slc37a2, Gm48081, Esam, Or8b39, Or8n1-ps1,
Vwa5a, Or10d1b, Mir100hg, ENSMUSG00000111462, Mir125b-1, Gm28119, ENSMUSG00000110981, ENSMUSG00000111726, 4930546K05Rik, Gm36435, ENSMUSG00000093745, ENSMUSG00000076355, Tlcd5, D630033O11Rik, ENSMUSG00000111283, Thy1, Usp2, C1qtnf5, Rnf26, Gm26737, Gm49380, Gm10686, Dpagt1, H2ax, ENSMUSG00000105072,
Gm48853, Gm26306, Gm24166, Mpzl2, Scn2b, Gm48529, Mir7087, A830035O19Rik, Gm47544, 4930448E22Rik, Gm47161, Nxpe4, Nnmt, Gm4894, Drd2, Gm11149, Il18, Mir34b, Mir34c, Pou2af1, Arhgap20, Exph5, Cul5, Gm16124, Rab39a,
Tnfaip8l3, ENSMUSG00000110867, Skic8, Scaper, Gm7435, Gm36940, Ptpn9, Cyp1a2, ENSMUSG00000097604, Cyp11a1, Stra6, 4930461G14Rik, ENSMUSG00000103486, Celf6, Gm49759, Gramd2a, Gm20275, Gm49334, ENSMUSG00000095956, ENSMUSG00000052143, Coro2b, Cln6, Pias1, ENSMUSG00000094201, Tipin,
Dennd4a, Igdcc4, Igdcc3, ENSMUSG00000095892, Mtfmt, Herc1, Ca12, ENSMUSG00000059237, Aph1c, Gm17098, Gm22145, Mir190a, Gm47047, Gm19987, Ice2, Anxa2, Fam81a, Ccnb2, Rnf111, ENSMUSG00000096160, Aqp9, Gm6018, Zfp280d, Gm27253, Gm27255,
Gm36948, Nedd4, Gm37955, Pygo1, Gm38215, Gm16551, Gm20649, Gm48677, Leo1, Gm48789, Tmod2, Gm37871, ENSMUSG00000093025, Hmgcll1, Gm26903, Tinag, ENSMUSG00000098370, Gm38254, ENSMUSG00000093211, Gclc, Gm34829, Gsta2, LOC118567730, Gm28620, ENSMUSG00000111839,
Gm26146, Ibtk, ENSMUSG00000103715, ENSMUSG00000056031, Me1, A330041J22Rik, Gm37941, Ripply2, Mrap2, Gm47620, Zfp949, Gm26082, Gm23707, Adamts7, Tbc1d2b, ENSMUSG00000111666, Mir6386, Gm29139, Plscr1l1, Gm37545, Pls1, ENSMUSG00000097777, Lrrc78, ENSMUSG00000085541, ENSMUSG00000098939,
ENSMUSG00000102458, Gm18914, Gm47199, ENSMUSG00000103452, Gm28087, 1600029I14Rik, Armc8, ENSMUSG00000111258, Gm28586, Gm3081, Pccb, ENSMUSG00000100563, Gm37962, Gm5161, Gm7364, Gm36958, Gm22595, Srprb, ENSMUSG00000085168, Nphp3, Gm33054, Cpne4, Gm20643, Col6a6, ENSMUSG00000086296,
Tlr9, Gpr62, Dock3, ENSMUSG00000092963, 6430571L13Rik, Gm37974, 4921523L03Rik, Ip6k1, 4930535L15Rik, Amt, Lamb2, Tmem89, Gm37284, Fbxw26, Spink8, Camp, Mir6236, Gm42638, Nradd, Myl3, Rtp3, 4930545L08Rik, Ccr4, ENSMUSG00000098127, ENSMUSG00000095467,
Gm48007, Gm16142, Mir26a-1, Xylb, Acvr2b, Gm49427, Gm47092, Klhl40, Gm47108, Ccdc13, Pomgnt2, ENSMUSG00000111873, Gm39465, Gm35454, Gm35549, Tgm4, Gm47159, ENSMUSG00000091661, Gm2774, Ccr1l1, Ccr2, Ccr5, ENSMUSG00000110834, Bmp15, Akap4,
Clcn5, Prickle3, Gpkow, Gata1, Gm14799, Gm6787, Porcn, Gm14512, Gm16265, Gm14524, Maob, Kdm6a, Dipk2b, Gm9083, Syn1, Zfp182, Slc6a14, Lonrf3, Ube2a, Mir3110, Tmem255a, Lamp2, Gria3, Ocrl, Apln,
Zdhhc9, Elf4, Gpr119, Firre, Gpc4, ENSMUSG00000086173, Gm7851, Rtl8c, Gm14591, Zfp449, ENSMUSG00000081896, Atp11c, Slitrk2, Gm6038, Fate1, Cetn2, Nsdhl, Bgn, Slc6a8, ENSMUSG00000084202, Tbl1x, ENSMUSG00000088278, Pbsn, Cfap47, Gm14804,
Arx, Pcyt1b, Zxdb, Heph, Hsf3, Stard8, Nalf2, ENSMUSG00000085314, Gm14902, Gjb1, Cxcr3, Pin4, Gm14848, ENSMUSG00000081004, Zdhhc15, Magt1, Gpr174, Mir361, ENSMUSG00000088767, Armcx4, B230119M05Rik, Armcx3, Mir7093, Tceal9, BC065397,
Rab9b, Fam199x, Nrk, Pwwp3b, Tbc1d8b, Il13ra2, Wnk3, Huwe1, Mirlet7f-2, Kantr, Usp51, Klf8, Kctd12b, Prdx4, Ptchd1, Gm15156, Cnksr2, Map7d2, Gm15201, ENSMUSG00000080394, Gm23786, Txlng, Ctps2, Ca5b, Asb11,
ENSMUSG00000087340, Tlr7, ENSMUSG00000086695
